Organism: Mus musculus
Source: Mouse Genome Informatics, Mammalian Phenotype annotations of single-gene genotypes

Genes whose perturbation gives this phenotype (9):
- Casp14 (caspase 14): Casp14<tm1Wdec>/Casp14<tm1Wdec> PMID:17515931
- Ddb2 (damage specific DNA binding protein 2): Ddb2<tm1Linn>/Ddb2<tm1Linn> PMID:14769931; Ddb2<tm1Linn>/Ddb2<+> PMID:14769931; Ddb2<tm1Vri>/Ddb2<tm1Vri> PMID:17127714; 1 more
- E2f1 (E2F transcription factor 1): E2f1<tm1Njd>/E2f1<tm1Njd> PMID:15735727
- Ercc8 (excision repaiross-complementing rodent repair deficiency, complementation group 8): Ercc8<tm1Jhjh>/Ercc8<tm1Jhjh> PMID:12509261
- Gadd45a (growth arrest and DNA-damage-inducible 45 alpha): Gadd45a<tm1Ajf>/Gadd45a<tm1Ajf> PMID:12499274
- Hmgn1 (high mobility group nucleosomal binding domain 1): Hmgn1<tm1Mbus>/Hmgn1<tm1Mbus> PMID:12660172
- Lgals7 (lectin, galactose binding, soluble 7): Lgals7<tm1Ijmfp>/Lgals7<tm1Ijmfp> PMID:18829868
- Polh (polymerase (DNA directed), eta (RAD 30 related)): Polh<tm1.1Rak>/Polh<tm1.1Rak> PMID:16397220
- Xpc (xeroderma pigmentosum, complementation group C): Xpc<tm1Brd>/Xpc<tm1Brd> PMID:7675084; Xpc<tm1Ecf>/Xpc<tm1Ecf> PMID:17127714; Xpc<tm1Ecf>/Xpc<+> PMID:17127714

Phenotype: increased sensitivity to skin irradiation
increased incidence of aberrant or damaged cells due to irradiation induced genotoxic damage
Identifier: MP:0001203
Synonyms: decreased resistance to skin irradiation; skin irradiation sensitivity
Parent terms: is a abnormal skin condition; is a abnormal skin physiology
